Organism: Homo sapiens
Source: Enrichr library DisGeNET
Set type: genes associated with a disease
Resource: https://www.disgenet.org

Genes (183):
NPHS1, NCK1, ADAMTS13, EHHADH, ATP7B, GUSB, NCK2, PRTN3, SMARCAL1, PTPRO, HNF4A, COL4A3, GTF2IRD1, LCAT, CLU, SOD1, OSGEP, GTF2I, MDH2, ACSL4, PET100, HLA-DRB1, B2M, SCNN1A, SNRPD1,
FN1, TGFB1, ADIPOQ, AMMECR1, COA7, RAB38, SDHA, CLIP2, PTPN22, AGT, PAK1, HP, FH, KCNE5, SCO1, LMX1B, PLCE1, SDHB, SDHAF2, TFPI, ACE, CTSB, LYZ, IL1RN, SARS2,
MMACHC, ARHGDIA, COA8, ZAP70, MT-TE, PMM2, PPARA, PTGS2, VEGFA, ACE2, PAK2, DNASE1, MYH9, G6PC1, NPHS2, OCRL, CD55, SERPINA1, LAGE3, LAMB2, HNF1B, REN, GLA, ERCC8, RET,
COX20, LRP2, SDC1, ALB, NPPB, CTNS, APOE, TBL2, DGKE, PRODH, ANLN, ITGA3, VHL, HLA-DPB1, NR3C2, CUBN, MEFV, POMC, ACKR1, VTN, CLCN5, NEU1, SPP1, NCKAP5, TMEM163,
ITGA8, MAFB, MT-TL1, HLA-B, SLC37A4, OFD1, RHOA, PDSS2, AGTR1, KIF1B, F3, HPSE2, ERCC6, COL4A4, CFH, INF2, COQ8B, LEPR, WDR19, TPRKB, AMN, MAX, VPS33A, NOTCH2, MGAT5,
DPP4, CYBB, SDHC, RFC2, SAA1, COX6B1, NR4A1, ACTN4, FAS, LEP, NCF2, COX10, COX14, COA5, MT-TS1, FGA, CXCL10, SH2B1, OPTN, MPV17, WDR73, CTLA4, ELN, SDHD, NUP107,
FAN1, BAZ1B, TREX1, HLA-DQA1, COL4A5, MYO1E, PAX2, LIMK1, SLITRK6, MUC16, CTSL, TMEM127, MT-TK, ADM, MT-TN, C6, DNASE1L3, ALOX5AP, WT1, CD2AP, HPSE, TACO1, TP53RK, IFNG, HAVCR1,
ICAM1, FASTKD2, INSR, COQ6, APOA1, TRPC6, HMOX1, SCARB2

Gene set: Proteinuria
